Organism: Canis lupus familiaris
Source: Gene Ontology annotations
Aspect: biological process
Evidence codes: IBA biological aspect of ancestor; IEA electronic annotation

Genes annotated directly (1):
- OPTN (optineurin): involved in, IBA; IEA

Genes annotated directly: involved in, IEA (4):
- TRIP11 (thyroid hormone receptor interactor 11)
- VAMP4 (vesicle associated membrane protein 4)
- FHDC1 (FH2 domain containing 1)
- PRMT5 (protein arginine methyltransferase 5)

GO term: Golgi ribbon formation
The formation of a continuous ribbon of interconnected Golgi stacks of flat cisternae.
Identifier: GO:0090161
Parent terms: is a Golgi organization
